Organism: Homo sapiens
Source: Human Reference Atlas ASCT+B tables
Organ: placenta full term
References: doi:10.3390/cells1041061; doi:10.1016/j.jcyt.2017.03.001; doi:10.1186/s13287-017-0757-1; doi:10.1095/biolreprod51.4.739; doi:10.1095/biolreprod.108.075226

Gene markers (4):
- CD44 (CD44 molecule (IN blood group))
- ENG (endoglin)
- NT5E (5'-nucleotidase ecto)
- THY1 (Thy-1 cell surface antigen)

Cell type: placental stromal cell, placenta full term
Located in: chorionic mesoderm (from chorionic plate); trophoblast island; villous mesenchyme
